Organism: Homo sapiens
Source: ChEA3, GTEx co-expression library
Content: the 300 genes whose expression follows the factor's most closely across GTEx samples

Co-expressed genes (300):
TINCR, TUFT1, RDH12, ZNF750, PKP1, TFAP2A, JUP, KRT80, SACK1C, KLC3, PARD6G, KCNK7, SERPINB5, DSC3, BPIFC, BNIPL, ANKRD35, LGALS7, GJB3, PERP, DLX3, HS3ST6, CTNNBIP1, SLC39A2, THEM5,
SDR9C7, DMKN, EFNA3, ACER1, DSG1, POU2F3, SPPL3, ADGRF4, ADGRF2P, NECTIN4, LINC00640, IL20RB, TRIM29, DEGS1, SACK1G, EPHX3, NIPAL4, LY6G6C, CAPNS2, KLK7, POF1B, BICD2, TLCD3A, DSP, TP63,
PLA2G4F, SBSN, SERPINA12, LIPM, NKPD1, TMPRSS13, RAPGEFL1, TMEM45A, GJB5, CARD14, DSC1, PPP1R13L, PKP3, HOXC13-AS, SACK1B, KRT10, WFDC5, CERS3, AADACL2, KRT1, EXPH5, SDR42E1, GATA3, TGM5, ALOXE3,
GJB4, CYP4F22, ABCA12, COL17A1, TFAP2C, KLK5, EDDM13, IRF6, RNF227, HR, KRTDAP, CLEC2A, PLA2G4E, SP6, DEGS2, GAN, CWH43, ETV3, LINC02247, RARG, ALOX12B, TMEM254, SDC1, ALDH3B2, PGLYRP3,
EPHB3, DAPL1, SERPINB7, CENPP, LYPD5, RNF39, BLMH, WNT7B, LGALSL, CDHR1, IL36R, GPR87, LIPK, DLX5, IL36RN, PLEKHN1, UNC93A, LINC01805, CASP14, TET3, CAMSAP3, LAD1, LYPD3, EFNA4, CDSN,
RAB38, ACAD9, GLTP, IFFO2, XKRX, EVPL, WNT3, CD1A, TMEM79, ELOVL4, PGLYRP4, CLDN1, RPS6KB2, IGFL3, AHNAK2, PLA2G2F, HOPX, RDH13, KPLCE, CD207, GSDMA, FAM110A, IL20RA, REEP4, VANGL2,
CALML5, ACVR2A, GAL3ST4, KPRP, PSAPL1, KRT14, LYPD6B, WNT4, TNFRSF19, KLF5, SPTLC3, LORICRIN, NIPAL1, RORA, KLK11, KLRF2, ATP6V1C2, CPA4, FLG, SULT2B1, PHLDB3, KRT77, SLURP1, IPPK, MLANA,
VAV3, RHOV, ARHGEF5, IGFL2, CASZ1, PNPLA1, INKA1, KLF4, MLIP-IT1, MYCL, CCDC120, ASPRV1, IL36B, HNRNPA1P33, SPTSSB, CLTB, LINC01254, LINC02560, GRHL2, ZNF385A, NECTIN1, IDE, TYR, SERPINB12, TP53AIP1,
ARHGEF19, SYT8, GRHL1, LRIT2, POU3F1, CDC42BPG, PLA2G3, IL37, NCCRP1, IL38, CBLC, DNASE1L2, COL7A1, LINC01550, UGT3A2, SDR16C5, ESRP1, RASSF10, IQANK1, SLC61A1, STARD5, TRPM1, FLG2, SLC10A6, IL18,
LRP4-AS1, RAB40C, IGSF3, PGAP2, KLK8, TMEM134, CCL27, SGPL1, WNT16, LCE2B, KRT2, SLC46A2, DLX4, ABHD12B, INAVA, PLA2G4E-AS1, GSDMC, IL17RE, OVOL1-AS1, FGF22, STK24, KRT23, SERPINB8, TOP6BL, ELL3,
TCHP, IRX4, CDX4, C3orf52, GGT6, TNS4, LAMB4, TMEM154, ACVR1B, FBXO27, SEMA3F, DCT, SMAD5-AS1, PTPN13, FBXO28, RAB25, EPHB6, BCL11B, NLRP10, OR5P3, SACK1H, RCC2, LCE1C, ZNF57, C6orf132,
CYP27C1, HES2, ZNF273, C2CD4D, LTB4R2, FGFR3, RALBP1, CARD18, KREMEN2, LCE1B, LY6D, SCEL, C19orf33, ZBTB7B, LCE1A, TMEM86A, OVOL1, APCDD1, PROM2, PPP1R14C, KLF3, TRIM35, BAIAP2, TREX2, SLC6A9

Transcription factor: FOXN1 (forkhead box N1)
